Organism: Homo sapiens
Source: miEAA, GO Annotations indirect mature

microRNAs (177):
hsa-let-7b-5p, hsa-miR-1-3p, hsa-miR-1199-5p, hsa-miR-1225-3p, hsa-miR-1233-3p, hsa-miR-124-3p, hsa-miR-125b-5p, hsa-miR-1279, hsa-miR-128-3p, hsa-miR-1285-3p, hsa-miR-129-5p, hsa-miR-1304-5p, hsa-miR-130a-3p, hsa-miR-130b-3p, hsa-miR-133a-3p, hsa-miR-133b, hsa-miR-141-5p, hsa-miR-144-3p, hsa-miR-15a-5p, hsa-miR-15b-5p, hsa-miR-16-5p, hsa-miR-186-5p, hsa-miR-188-5p, hsa-miR-1915-5p, hsa-miR-193b-5p,
hsa-miR-195-5p, hsa-miR-197-3p, hsa-miR-19a-3p, hsa-miR-19b-3p, hsa-miR-210-3p, hsa-miR-218-5p, hsa-miR-2276-3p, hsa-miR-2467-3p, hsa-miR-26b-5p, hsa-miR-29a-3p, hsa-miR-29b-3p, hsa-miR-29c-3p, hsa-miR-301a-3p, hsa-miR-301b-3p, hsa-miR-3065-3p, hsa-miR-31-3p, hsa-miR-3144-3p, hsa-miR-3144-5p, hsa-miR-3155a, hsa-miR-3155b, hsa-miR-3157-3p, hsa-miR-3170, hsa-miR-3182, hsa-miR-3187-5p, hsa-miR-3191-3p,
hsa-miR-335-5p, hsa-miR-339-5p, hsa-miR-340-5p, hsa-miR-342-5p, hsa-miR-34c-3p, hsa-miR-34c-5p, hsa-miR-3613-3p, hsa-miR-3617-3p, hsa-miR-3646, hsa-miR-3662, hsa-miR-3666, hsa-miR-3672, hsa-miR-3677-5p, hsa-miR-3678-3p, hsa-miR-371b-5p, hsa-miR-373-5p, hsa-miR-383-3p, hsa-miR-3912-5p, hsa-miR-3926, hsa-miR-409-3p, hsa-miR-424-5p, hsa-miR-4295, hsa-miR-4303, hsa-miR-4312, hsa-miR-432-5p,
hsa-miR-4421, hsa-miR-4447, hsa-miR-4463, hsa-miR-4468, hsa-miR-4472, hsa-miR-4527, hsa-miR-454-3p, hsa-miR-4645-5p, hsa-miR-4651, hsa-miR-4652-5p, hsa-miR-4659a-3p, hsa-miR-4659b-3p, hsa-miR-4664-5p, hsa-miR-4671-3p, hsa-miR-4673, hsa-miR-4693-3p, hsa-miR-4699-5p, hsa-miR-4731-5p, hsa-miR-4755-3p, hsa-miR-4772-3p, hsa-miR-4778-3p, hsa-miR-4780, hsa-miR-4786-5p, hsa-miR-4793-5p, hsa-miR-4796-3p,
hsa-miR-484, hsa-miR-491-5p, hsa-miR-497-5p, hsa-miR-5008-5p, hsa-miR-500a-3p, hsa-miR-500b-3p, hsa-miR-5189-5p, hsa-miR-518a-5p, hsa-miR-520d-5p, hsa-miR-520g-3p, hsa-miR-520h, hsa-miR-524-5p, hsa-miR-527, hsa-miR-548a-3p, hsa-miR-548ar-3p, hsa-miR-548az-3p, hsa-miR-548e-3p, hsa-miR-548f-3p, hsa-miR-548q, hsa-miR-548s, hsa-miR-5586-3p, hsa-miR-5587-5p, hsa-miR-5589-5p, hsa-miR-564, hsa-miR-5699-3p,
hsa-miR-591, hsa-miR-608, hsa-miR-6089, hsa-miR-612, hsa-miR-615-3p, hsa-miR-616-5p, hsa-miR-623, hsa-miR-6502-3p, hsa-miR-6503-5p, hsa-miR-6721-5p, hsa-miR-6737-5p, hsa-miR-6740-3p, hsa-miR-6741-5p, hsa-miR-6747-5p, hsa-miR-6748-3p, hsa-miR-6751-3p, hsa-miR-6751-5p, hsa-miR-6752-5p, hsa-miR-6756-5p, hsa-miR-6760-3p, hsa-miR-6765-5p, hsa-miR-6766-5p, hsa-miR-6780b-3p, hsa-miR-6800-3p, hsa-miR-6801-5p,
hsa-miR-6803-5p, hsa-miR-6810-5p, hsa-miR-6819-5p, hsa-miR-6832-5p, hsa-miR-6835-5p, hsa-miR-6838-5p, hsa-miR-6842-5p, hsa-miR-6855-5p, hsa-miR-6860, hsa-miR-6864-3p, hsa-miR-6866-3p, hsa-miR-6886-3p, hsa-miR-6890-5p, hsa-miR-7110-5p, hsa-miR-7152-5p, hsa-miR-769-5p, hsa-miR-7850-5p, hsa-miR-8063, hsa-miR-8064, hsa-miR-874-3p, hsa-miR-875-5p, hsa-miR-888-5p, hsa-miR-891a-3p, hsa-miR-9-5p, hsa-miR-92a-2-5p,
hsa-miR-92b-5p, hsa-miR-938

microRNA set: protein polymerization (GO:0051258)
